# synapse assembly

Organism: Danio rerio
Source: Gene Ontology annotations
Aspect: biological process
Evidence codes: IBA biological aspect of ancestor; IEA electronic annotation; IEP expression pattern; IMP mutant phenotype

The aggregation, arrangement and bonding together of a set of components to form a synapse. This process ends when the synapse is mature (functional).

Genes annotated directly (10):
- cdh2 (cadherin 2, type 1, N-cadherin (neuronal)): acts upstream of or within, IEP PMID:15483121 | involved in, IBA
- ctbp2a (C-terminal binding protein 2a): acts upstream of or within, IMP PMID:15673675
- dok7b (docking protein 7b): acts upstream of or within, IMP PMID:29462491
- get3 (guided entry of tail-anchored proteins factor 3, ATPase): acts upstream of or within, IMP PMID:27273592
- gjd2b (gap junction protein delta 2b): acts upstream of or within, IMP PMID:34346310
- nbeaa (neurobeachin a): acts upstream of or within, IMP PMID:25484298
- nlgn2a (neuroligin 2a): involved in, IEA
- nlgn3a (neuroligin 3a): involved in, IEA
- nlgn4xa (neuroligin 4 X-linked a): involved in, IEA
- tjp1b (tight junction protein 1b): acts upstream of or within, IMP PMID:25867848; IMP PMID:35855444

Genes annotated directly: involved in, IBA (11):
kirrel3b, sdk2b, plxna2, plxnb1a, plxna1a, plxna4, plxnc1, plxna3, sdk1a, zdhhc2, plxnb3

Shown not to apply (1):
- spast (spastin): acts upstream of or within, IMP PMID:16893913

Further genes annotated to more specific terms (26):
- bdnf (brain derived neurotrophic factor)
- bsnb (bassoon (presynaptic cytomatrix protein) b)
- chodl (chondrolectin)
- clstn3 (calsyntenin 3)
- ctbp2l (C-terminal binding protein 2, like)
- efhc2 (EF-hand domain containing 2)
- fbxo45 (F-box protein 45)
- gabra1 (gamma-aminobutyric acid type A receptor subunit alpha1)
- gabra2a (gamma-aminobutyric acid type A receptor subunit alpha2a)
- gabra5 (gamma-aminobutyric acid type A receptor subunit alpha5)
- gabra6a (gamma-aminobutyric acid type A receptor subunit alpha6a)
- gabra6b (gamma-aminobutyric acid type A receptor subunit alpha6b)
- gabrb2b (gamma-aminobutyric acid type A receptor subunit beta2b)
- gabrg1 (gamma-aminobutyric acid type A receptor subunit gamma1)
- gars1 (glycyl-tRNA synthetase 1)
- lrrc4.1 (leucine rich repeat containing 4.1)
- lrrc4.2 (leucine rich repeat containing 4.2)
- nlgn3b (neuroligin 3b)
- npas4a (neuronal PAS domain protein 4a)
- nrxn1a (neurexin 1a)
- nrxn1b (neurexin 1b)
- nrxn3a (neurexin 3a)
- nrxn3b (neurexin 3b)
- pclob (piccolo presynaptic cytomatrix protein b)
- smn1 (survival of motor neuron 1, telomeric)
- vwa1 (von Willebrand factor A domain containing 1)

Identifier: GO:0007416
Synonyms: synapse biogenesis; synaptogenesis
Parent terms: is a cell junction assembly; is a synapse organization; part of nervous system development
Child terms with annotated genes: synaptic assembly at neuromuscular junction (4); synapse assembly involved in innervation (4); presynapse assembly (5); postsynapse assembly (6); excitatory synapse assembly (7); inhibitory synapse assembly (9)
